deafness-dystonia-optic neuronopathy syndrome
Mus musculus, Alliance of Genome Resources disease annotations

A mitochondrial metabolism disease that is characterized by hearing loss that begins early in life, problems with movement, impaired vision, and behavior problems, and has material basis in mutations in the TIMM8A gene resulting in abnormal protein transport within the mitochondria.

Identifier: DOID:0050757
Synonyms: DDP; DDS; deafness (DFN-1) dystonia, mental deficiency and blindness; deafness-dystonia-optic atrophy syndrome; deafness dystonia syndrome; Jensen syndrome
Parent terms: is a cortical deafness; is a intellectual disability; is a dementia; is a syndrome; is a dystonia; is a optic atrophy; is a mitochondrial metabolism disease; is a Deaf-Blind Disorders
Evidence codes: IEA electronic annotation; TAS traceable author statement

Associated genes (4):
- Timm13 (translocase of inner mitochondrial membrane 13): implicated via orthology, IEA based on TIM13 (Sce)
- Timm8a2 (translocase of inner mitochondrial membrane 8A2): implicated via orthology, IEA based on TIM8 (Sce), ddp-1 (Cel)
- Timm8b (translocase of inner mitochondrial membrane 8B): implicated via orthology, IEA based on TIM8 (Sce), ddp-1 (Cel)
- Timm8a1 (translocase of inner mitochondrial membrane 8A1): implicated, TAS (Timm8a1<em1Yfhu>) PMID:32820032 | implicated via orthology, IEA based on TIM8 (Sce), TIMM8A (Hsa), ddp-1 (Cel)
